GLCE
Homo sapiens, miEAA, NPInter mature

microRNAs (53):
- hsa-miR-124-3p
- hsa-miR-3065-3p
- hsa-miR-148a-3p
- hsa-miR-513a-3p
- hsa-miR-152-3p
- hsa-miR-32-3p
- hsa-miR-30b-3p
- hsa-miR-449b-3p
- hsa-miR-153-3p
- hsa-miR-150-3p
- hsa-miR-103a-2-5p
- hsa-miR-30c-1-3p
- hsa-miR-1248
- hsa-miR-506-3p
- hsa-miR-30a-3p
- hsa-miR-520d-3p
- hsa-miR-624-3p
- hsa-miR-92a-1-5p
- hsa-miR-518a-3p
- hsa-miR-3154
- hsa-miR-7-2-3p
- hsa-miR-3145-3p
- hsa-miR-302c-3p
- hsa-miR-412-3p
- hsa-miR-527
- hsa-miR-148b-3p
- hsa-miR-524-3p
- hsa-miR-410-3p
- hsa-miR-498-5p
- hsa-miR-197-3p
- hsa-miR-576-3p
- hsa-miR-579-3p
- hsa-miR-30e-3p
- hsa-miR-301a-3p
- hsa-miR-493-3p
- hsa-miR-363-3p
- hsa-miR-218-1-3p
- hsa-miR-25-3p
- hsa-miR-142-3p
- hsa-miR-105-3p
- hsa-miR-136-3p
- hsa-miR-137-3p
- hsa-miR-30d-3p
- hsa-miR-548o-3p
- hsa-miR-367-3p
- hsa-miR-302a-3p
- hsa-miR-767-3p
- hsa-miR-571
- hsa-miR-448
- hsa-miR-574-3p
- hsa-miR-548t-5p
- hsa-miR-7-1-3p
- hsa-miR-92b-3p
